Organism: Homo sapiens
Source: GTRD 20.06 (part 3 of 7)
Method: at least one ChIP-seq meta-cluster of the factor in the promoter, -1000 to +100 bp from the transcription start site

Bound genes, continued:
ENSG00000245904, MIR3198-1, PDCD11, ENSG00000277192, MTHFD1, EML6, ENSG00000260443, THOC5, ADGRE2, SLC35E2B, FAM120AOS, CDIPT, PDIA4, AL135787.1, AL139130.1, ENSG00000231160, ECE2, RUVBL1, UTRN, VWA7, GPR107, MYH14, ENSG00000236750, PHLDA3, UTS2,
TOP3B, ENSG00000259687, DPYD-AS1, RNU6-874P, CDC37L1, ABCC8, AC254629.1, LOC105372988, ZNF280C, DLG2, SOX30, ZNF761, CCDC171, GATA3-AS1, LCE1A, SPOPL, AC072062.1, RNF11, WNT10B, IGKV2D-30, VARS1, TRADD, CNTNAP3, PIK3CB, ZNF114,
MIR1207, IFNA11P, ENSG00000239969, SMURF1, DOK7, SIGLEC6, CCDC92, SCAPER, ENSG00000249679, ENSG00000205534, SERF2, ZNF695, GAPLINC, ENSG00000232104, HAGH, GNB5, CCNY, TRPC6P5, TCEANC, BALR6, AC090044.1, UCHL5, CEP76, ENSG00000258529, PPIP5K2,
ENSG00000254687, BIRC5, TJP2, ABTB3, LINC02623, ZMYND8, MAP2K5, SCARB2, GABRA1, ENTPD3-AS1, ENSG00000232202, EXD1, KCNJ11, FBXL9P, SMIM10L2A, BAG5, MLLT1, KIF23-AS1, SSU72-AS1, MAPK12, NLE1, ENC1, ENSG00000271418, ENSG00000272195, NCR3,
EIF4A1, MCOLN2, CCDC6, ENSG00000275645, PTRHD1, ENSG00000196295, LOC283683, MARK3, LOC124902477, AL390866.1, RPL5P10, ACSL1, ENSG00000262583, CHRM1-AS1, ODR4, ENSG00000213204, LINC01962, PCSK2, TDRD9, HS3ST3B1, MIR329-1, MYO15A, EHD2, TRAV8-2, C6orf15,
ENSG00000273084, AC090409.1, SNORA7A, CMA1, ATP6V1B2, HSF2BP, CAMK4, GXYLT2, TTC22, POR, ENSG00000232480, AC005786.2, ESF1, ALLC, ENSG00000235058, RUFY1, AL355297.3, C9orf40, ENSG00000126861, ENSG00000279212, LRRFIP2, ARC, MFAP1, RNA5SP47, WARS1,
SLC9A3P3, CKS1B, BRD7, POLH, NKAIN4, SMARCA4, TASL, SNCG, LINC00562, ALDH1L2, CFAP263, ABITRAM, PTCH1, LINC03051, ENSG00000223843, RPL13, AC017083.1, UBAC2, LARGE2, ACTN4, SPRTN, MTCO1P54, HNRNPM, VKORC1L1, NPTN,
SATB2, PEF1, RNASE3, AC004156.1, JARID2-AS1, LOC124903037, SLX4IP, ALDH3B1, AC087392.5, ZNF268, ENSG00000270808, LHFPL5, MSH5-SAPCD1, RPS11, DBN1, FUCA2, AC008738.6, ANKRD13D, CT75, IRS2, POLR1E, ADD1, RALB, SLC15A3, LOC105373888,
ARMC7, IL17B, BCL10, DCAF15, NUDT12, TENT5C-DT, MIR4515, BX323046.1, ENSG00000237637, PDPK1, ENSG00000260101, SDCBP, ZNF33B, RPS27, MRPS28, SMYD4, MIGA2, CAPZA2, SDHAP2, GMDS-DT, AL358781.1, AC022784.6, PYROXD1, MKKS, ZMYND11,
CLIC3, PHF10, LINC01914, AC003092.1, AKAP2, AC013394.1, GLDN, BARX2, DET1, IQANK1, CSRNP1, REEP5, SEC31B, SPAG6, ENSG00000274173, ESAM-AS1, RERG, HIF1A-AS3, ENSG00000254275, SYT12, TNFAIP2, KCTD3, BAHCC1, ENSG00000203441, AC010132.4,
EXTL3-AS1, NSMAF, USP3-AS1, ZNF550, PRR7, EML4, ANTXR2, CDRT15P3, KCNC1, TOM1, PROK2, ENSG00000233877, APPL1, MOK, AL391261.2, FBXL2, CHURC1-FNTB, CDK19, BCAM, ATL1, GSTCD, PRP4K, RADX, AL049569.1, BRAT1,
RPL18, GGA1, AL360012.1, HNRNPA1P49, KCTD9, LINC02241, CDC42SE1, RSPRY1, ST8SIA1, NUBP2, ZBTB21, SNRPB, ENSG00000282897, PHF7, KRTAP10-8, LNCMB2, KCTD21-AS1, MAP2K6, ENSG00000237139, CCNT2, NOL3, RHOG, PRIM1, NKX2-2, CFAP161,
AL162412.1, TUBB, ARL4D, ESYT3, PICALM, DYM, ENSG00000266824, AP5S1, H3-3B, USP13, RMP64, SMIM1, TMEM134, PDZK1, SUCO, ZCCHC14, ITGAE, TMCC1, EBF2, TWIST1, JAKMIP3, ZBTB18, MIR4520-2, SARS2, LGALS9,
LARS2, SNAPC2, BCL9, CNPY1, ENSG00000272869, RRAGC-DT, PCNX4, FAM187A, LINC03224, VESTAR, ENSG00000279358, PPP1R14B-AS1, RBBP9, G6PC3, SLC25A11, DNAJC5, ENSG00000137843, KRT18P67, RPS7, RETSAT, ZNF706, TTLL7, TBL3, ENSG00000279459, PGAP6,
UBL5, ENSG00000258655, PAX8-AS1, MPDZ, PTPRE, AC007881.2, RHBDD3, FDXR, AC013356.3, ENSG00000248537, RBM4B, YBX1, KCNQ5, MAP3K9, ANK3, SRPK1, LINC01558, RASAL2-AS1, AGPAT1, SOS2, CNOT11, ADAMTS6, RGS6, ZNF683, CIMAP1C,
CAPN10-DT, CP, ENSG00000251131, KCTD7, ARRB2, ADGRD2, RABGAP1, MRE11, AL117332.1, SLC43A2, LRRFIP1, TMEM192, TRAK1, ATP7A, MTARC2, LRP8, VWA5A, ARF4, ENSG00000273167, AL359752.1, AC005013.1, WWC3, CXXC5, ESRRA, AL132642.1,
GNB2, SEC24D, SDF2L1, AC069503.3, AC004241.4, DPH5, HISLA, ENSG00000280334, NID2, CSF1R, SMURF2, ENSG00000268758, RPL26, ZNF569, ANAPC15, IFT74, PIGR, P4HA2-AS1, TNFRSF10B, SLC30A7, LINC01919, MTMR1, LRP3, FMC1-LUC7L2, PLEKHA2,
TRMT11, BOLA1, MAPK15, DIAPH1-AS1, RNU2-4P, SPRED2, ZNRF2, FAM149B1, TLE5, HS6ST1, PLCD4, SMPD4, RNF40, SCARF1, ELF2, TRRAP, APOL3, MIR3977, SACK1B, ENSG00000254779, PAK2, ARHGAP24, UBE2B, MYO1G, LINC01550,
PLBD1, RAB40B, ENSG00000283332, AC110285.5, RMND1, SNHG33, MAPT, ZNF385B, GAPT, PAXIP1, ZDHHC2, LOC105371083, AP001496.1, CEP55, AC009093.4, UPB1, GATA3, KCNN4, MTND6P2, MKNK2, AP003501.1, ZNF321P, ENSG00000271991, AC012313.9, ENSG00000249888,
RPL39L, AP000477.2, LRRC75B, MKRN1, ENSG00000236021, ENSG00000260233, IMPDH2, RPS6KA2, ENSG00000248626, NGRN, MND1, CELF5, RELA, SOX15, EFEMP1, ENSG00000232059, PPP1R9B, OLMALINC, DNAAF6, ZFAND6, IVD, FAR1, ENSG00000232912, GNAO1, ABHD6,
RNASEH1-DT, MACC1, ZNF568, ZEB1-AS1, ENSG00000276185, ATP6V1G1, HIRIP3, TGFBR1, OPHN1, AC104564.5, CPB2-AS1, ENSG00000271888, PACS2, CLEC3A, GPRIN1, SPICP3, BAD, TMEM184C, NEU3, VEPH1, NEK4, ENSG00000271959, VTI1A, NOX4, GYS1,
EMSY, C1orf105, SIVA1, CCT6P1, AL512506.1, ENSG00000230710, CHD2, FABP5P5, LRRC37A3, TPP2, COL18A1, ANGEL2, GSDMC, ZNF692-DT, GOT1, PARP6, ZBTB16, ENSG00000281676, ENSG00000235151, LIFR, CPXM1, GSDME, AC013762.1, MAMDC2-AS1, C11orf65,
DLX6, CUEDC2, TMEM39B, CTLA4, P2RY8, FAM151B-DT, PTEN, PLEKHS1, TTL, LOC107985579, ZNF25-DT, MIS18A, AC099508.1, ENSG00000230690, KMT5AP2, C5orf15, UBE3C, ESRRG, CTPS1, NDUFB9P3, ZFP2, CBL, FCRL2, PAIP2B, ENSG00000231471,
MAPK6-DT, TPTEP1, RPL5P28, ELK3, TNNI3, MIR4999, TIMP1, AC004706.1, ADAMTS17, ENSG00000279320, AL355303.1, ZNF652-AS1, LCN15, EXOC8, CDC14B, ENSG00000229782, ENSG00000257402, EP300, TEX9, ENSG00000274259, RLIM, ENSG00000259867, AC133065.1, MIR3646, ENSG00000231424,
AC138932.5, AC113391.1, NSUN5, ENSG00000215720, ENSG00000255776, ENSG00000224764, TRIQK, SLC12A1, ARHGAP22, AHCY, TMEM63A, FBXO6, TMBIM1, ENSG00000270269, CWC27, ZNF500, MED11, CTDP1, FRAT1, B3GNT2, IGF2BP3, FASTKD5, BORCS7, BRAF, FLNB,
PTPN23-DT, SBK2, MSANTD3, PCNT, PON1, RANBP3L, RRP1B, MIR4664, RADIL, CALCB, SLC22A31, AL136172.1, UNC93B8, ARHGAP5, SLC25A19, CD38, MT1X, STARD5, AL136982.7, XPR1, MYOD1, RPS6P3, GPALPP1, WHR1, MIR5588,
SPOCK1, Z97205.2, MRPL35P2, ENSG00000252868, GLYR1, YPEL3-DT, ZC3H10, ENSG00000225416, FLYWCH1, USP44, DGKD, PEDS1, PKN3, NIPAL2, KLHL2, ENSG00000267348, ENSG00000260281, LOC101929408, PLPPR3, SMG1P5, ENSG00000257275, LEPR, FAM167A, CD248, RNF126,
RNA5SP237, PTGES3L-AARSD1, PCAT5, OSGEP, RFTN1, ENSG00000233836, ERGIC3, JPT2, BLM, RPLP2, CAT, SLC38A2-AS1, CAVIN3, GH1, TFE3, TTC23L, FAR2P3, AC119427.1, AFF1, PIGG, SFTA3, ENSG00000240063, LRR1, RHOC, RABGEF1P2,
HTR1A, ARHGEF37, FLJ38576, AL158801.3, MTCYBP15, SLC25A32, TRA2A, ENSG00000228350, THBD, TBKBP1, DPYS, GFOD1, FERMT2, CD58, ISM1, AC104695.3, ABHD17C, ENSG00000283224, SNCB, ENSG00000272734, KRT8, SUPT4H1, ENSG00000233396, BACE2, MIR1587,
GTPBP8, TOR3A, PGF, ANXA4, ENSG00000278206, AC017100.1, PPM1A, IQCF2, AL732314.4, CRIP1, CBLN3, ELN, BROX, CHAC1, CHMP6, ERCC4, ENSG00000225914, SMPD1, GPR158, ATP6V1D, MAP1LC3B2, THRSP, PIGZ, LOC101926907, ZNF286B,
RAB11B, LIME1, BGN, ANGPTL4, AKNAD1, IMPACT, RPH3AL, RHOF, IRGM, AC096649.1, ENSG00000228242, ITM2B, NDRG1, LOC105379030, INTU, TMEM167A, ENSG00000261886, TNFRSF14, ADGRL2, TIFA, PSMB4, AC027277.2, LBP, AL110504.1, CARD8,
YPEL3, LPIN1, PHF23, ZCCHC4, EIF4E2, ENSG00000254762, CSF2RBP1, LRPAP1, MFF, KIAA1671, ZFTRAF1, FAT2, KRTAP25-1, AL117341.1, MRGBP, PATJ, ZNF524, CYP2B6, ENSG00000256646, AKAP8L, CDCA3, SNORD26, JAKMIP1-DT, ENSG00000236318, FOXA2,
AC016257.1, UNC13C, PARVB, ENSG00000271482, RPL19P4, SKIC2, TRAJ57, CNPPD1, GREP1, CRY2, LOC646012, GNA15-DT, BCORL1, DYNC1I2, AOX2P, HDAC9, NKD2, AC107993.1, MRPS25, ASB16-AS1, GALR1, FENDRR, EMC1-AS1, LOC441239, LIPE,
TEDC2, GCHFR, DHX32, ZDHHC20P1, RTL5, MIR7-2, RIMS3, FZD10, USP42, ENSG00000237212, IQCH-AS1, RPP14, ENSG00000270652, LINC01504, CENPC, ENSG00000213601, RIPOR3-AS1, POLR2L, ENTPD6, LAMTOR2, LOC102723305, EFNA3, TXNDC9, MMP14, BACH2,
ENSG00000226314, LYSMD4, SOAT2, PLEKHF1, LRRC3, MIR3188, P2RX4, TRBV30, PABPC4, LRRC3-DT, MBOAT2, DUSP19, AC137630.2, CIMIP2C, CACNA1C-IT2, HABP2, ABCB9, ENSG00000276470, SCAANT1, CCDC57, COX5B, NR2C2, AC139887.1, ENSG00000234350, BUD13-DT,
PHAX, MIR450A2, EZH1, SLC12A4, LINC01291, ENSG00000249206, CEP295, ACSL5, RWDD4, THYN1, TNFRSF17, TMSB4XP4, EMX1, FOXO3, AC145285.3, RAP2C, ENSG00000280155, SLC1A3, PSMA6, NEK8, TESC, ENSG00000279617, AC073176.1, TECR, ZC3H12A,
MIR6068, JDP2, MAFA, GSKIP, NCKAP1L, NAA25, HNRNPAB, AC093010.2, PEX7, WDR82, MRPL16, GBA2, ENSG00000254732, CREB3L1, FRG1CP, ENSG00000236208, TANGO6, DYRK2, PCAT7, FGR, NFASC, LOC100506235, TLCD5, UQCRC2, RITA1,
DPH7, MGST1, ACTR3, ENSG00000259080, SGCB, RTL8C, TBCB, ATP5MF-PTCD1, RNF207, MIR3928, TIGD2, RALGPS2, DSEL-AS1, YPEL5, ENSG00000274322, NRCAM, FHIT, AVIL, ENSG00000257830, ENSG00000260714, SLC33A1, SLC25A10, OGG1, CUX1, ABT1,
CASKIN2, AL645608.1, TBC1D23, SLC51A, AC005920.1, DNAAF4-CCPG1, SERPINE1, PLAAT5, HMGB3, ENSG00000276087, LINC00642, GPD1L, LINC00973, SNRPF, ELP3, KCNN1, STAT6, EVA1B, SGPL1, LIG3, GPR137, AC009118.1, LAPTM4B, ZNF280B, RNA5SP479,
ZFTA, KRT19P2, AL161729.2, PRODHLP, RXRA, MIR3155A, PCSK1, ENSG00000247317, HSD17B3, XDH, ZGRF1, SNRPA, PPP2R5CP, APOBEC3H, AC007496.1, TMEM179B, ZNF160, AL513478.2, CADM3, AL031432.3, NUDT16-DT, TRDV2, CAPZB, LILRA2, AMN1,
USP8, FRRS1, MRPL15, ARHGAP11B-DT, SSR4, KLHL36, GBP5, IFNAR2, ENSG00000233792, SEPTIN2, SWSAP1, PRKAR2B, ENSG00000213016, VASP, C19orf47, SNRPF-DT, RPS6KA3, AC078909.1, ANKRA2, MIR550B2, PIGH, ACD, TEKT2, AC090527.3, WDR11-DT,
ZNF230, JUP, CWF19L1, CHD1, VPS37A, LINC01010, RHOD, NBPF25P, AC097713.1, HEBP2, DHH-AS1, ELK1, HOXC10, FBXL5, TTC41P, MIR4677, BECN1, LINC02093, AP000941.1, SERPING1, AC003991.1, DPP10-AS1, NTMT1, RPN2, ENSG00000260992,
PCDHB16, PXT1, TMTC2, DNAJB13, AL596087.3, BMP6, PFKL, SOST, METRN, AL583722.2, A1BG, S100PBP, CFAP97, ATP1B1, ARAP3, RPS16, ENSG00000253822, AC104695.4, ENSG00000267121, ARRDC3-AS1, ISG20, CASS4, LOC100129215, POLR2H, NUP62,
ENSG00000230526, LINC00957, ENHO, ENSG00000264914, CLTCL1, SNAPC4, RIC8A, PAN2, LPO, ERCC6, LIMS1-AS1, CHRNB4, TMCO1, TSGA10, SDC4, AC012366.1, LOX, GALNT8, NXPH3, INPP1, CRLS1, CAPN1-AS1, KDM7A, RPA2, NUP58,
ZNF84-DT, CHD9, AUNIP, CTSW, MRPS24, RPA3, HGH1, ELP1, CTSK, ENSG00000279076, TNFRSF8, RP9, APH1A, AC108134.2, TMEM17, SYNDIG1L, ENSG00000238178, RN7SKP223, LOC124906379, LINC02853, TRIM33, TBILA, PLS1, DTD1, SLC4A5,
ENSG00000232931, CHSY3, FUT4, ZBTB42, CD109, PGC, IFRD1, ENSG00000229388, MADD, SNHG32, QSOX2, ENSG00000231441, BPGM, TNFSF13, PIGW, ENSG00000237301, ZNF37BP, ENSG00000272865, LINC02112, TSPAN5, DDX5, NECTIN1, ARHGDIG, ENPP7P10, FZD6,
NDUFB3, RPL6, KCTD15, AC009271.1, SLC11A1, AC084082.1, FCHO2, ARL6IP6, ASXL3, BCAN-AS2, RPGRIP1L, FMN2, BLOC1S5-TXNDC5, KF456478.1, USP25, HUWE1, ZNF460-AS1, FZD10-AS1, LINC01399, SOAT1, GLB1L, DHX29, AL110503.1, LGALS3BP, CREM,
ACSL3, TPD52L1, MIR193B, NBPF14, ARPC4-TTLL3, HOMER3, TUBGCP6, UQCRH, PKD1P6, MCEE, SZRD1, MIR1288, ST3GAL5, NDRG3, OR6M1, RNF150, ENSG00000218586, RNF34, ANKDD1A, FOXK2, PER1, BRIX1, FBXL4, ENSG00000258647, BISPR,
DTWD2, PARN, AC068205.1, LINC01116, ATP2B2, EIF2S1, AC100791.2, ENSG00000228265, AL512598.1, CGB7, ABHD2, TCF7L2, PCBD2, INTS4, PIGK, WDR83, LOC107985535, EPS8, BCAR1, SBF1, ADGRG7, SNAP47, RASA4, LOC124904154, SPATA41,
CARS2, SCYL3, TAF2, IGFALS, CHN1, HOOK3, NCAM1-AS2, NTRK2, FAM171B, AC006026.3, IMP3, SLC44A3-AS1, KLHL32, AC211476.2, CHEK2, ENSG00000270718, AL132857.1, SLC24A2, CD151, UBXN4, CLIC4, RTL8A, ENSG00000279472, ZNF219, ENSG00000231544,
PFKFB4, RTKN, FRG1JP, COMMD9, ZBTB37, ENSG00000280205, ENSG00000255198, PELP1, CNGA4, SUSD3, RPL17P41, RXYLT1, MIR4752, DDX18, SREBF1, AC105345.1, AC010634.1, AP2M1, ZNF296, RNA5SP357, SLC16A10, ENOX2, MEX3B, WDR36, STRBP,
ENSG00000279942, PSMD9, CD33, LITATS1, ENSG00000261147, ENSG00000280571, ICAM2, MARCHF6-DT, TRDMT1, RNU6-1067P, ENSG00000256028, ENSG00000233766, SPON2, DICER1-AS1, KCNG4, TAGAP-AS1, AOPEP, FAM174B, EPHX1, ENSG00000283584, ENSG00000248986, RAG1, KLRK1, FZD8, PHLDB2,
AP5Z1, CWC15, AC005224.1, EAPP, LTBP1, AC008539.1, SOCS4, AL357054.3, TBX1, METTL6, PEPD, ENSG00000244573, ENSG00000225293, RAB4A-AS1, ELL, ENSG00000262560, NOB1, ASTE1, FIBP, CCNE2, PPFIA4, BLOC1S3, SPSB3, ITGB3, AC114489.1,
MTMR7, RTBDN-AS1, MAP3K7, ENSG00000223353, SLC19A1, ABCB6, EPHB4, EFCAB7, SLC75A1, ZBTB7C, GOLGA7B, ZNF713, SHROOM1, ENSG00000279487, MIA2-AS1, PRR29, VRK2, AC005580.1, GSTT4, DAAM2, ENSG00000224968, DCUN1D2, ACTN1-DT, RPL7L1, AC008652.1,
TMEM220-AS1, ENSG00000273872, GATAD1, RNF217, ATL3, MTMR4, ENSG00000280987, ENSG00000244510, PLD6, LZTS2, MYB, RAB33B, AC025283.2, SUGP2, ENSG00000230555, CSH2, ZC3H6, PCDHA7, RBM28, BAZ1B, TTC32, SCFD2, LINC02511, LYG2, OGDH,
ZNF613, ENSG00000228144, PTPRJ, SLC17A3, AC007731.3, PTGES3, C1orf185, PLEKHG1, MDGA1, RBM41, FHL1, MLLT3, ZNF225, SORD2P, TMEM179, CYP1B1, GID8, ENSG00000273155, NECAB2, ENSG00000253610, AC110285.6, GANAB, MARK2, ACYP2, RNF225,
CASP8AP2, MINK1, ENSG00000233236, KRR1, RRP1, ENSG00000265982, ZNF256, STXBP5-AS1, ARHGEF4, EIF2B2, NIPBL, CD2AP, HOMER2, ENO2, GON7, PLEKHB1, TLK2, AC008897.2, EN2, LINC02411, LUCAT1, TMEM53, HRH1, ARGLU1, AP003306.1,
AC097372.1, RNF168, ENSG00000271741, RPLP1P13, MTMR9, CCM2, DYNLRB2, PGAP3, THRB, ENSG00000274075, H4C11, MCRS1, ENSG00000260057, HMOX2, ZNF892, VPS13D, KRTCAP2, FYN, IL17RE, SNORA74A, B4GALT6, RNF216, ENSG00000234261, ENSG00000263312, B3GALNT2,
SLC39A3, AC135782.3, VAPB, ENSG00000243495, POGLUT3, WDR89, CYP4F36P, FBXW11, MIR3185, PRKAA2, MMGT1, HIPK2, CHMP7, E4F1, CDKN2D, NR4A3, PHF6, SEMA5A, AC104825.1, NTN4, ENSG00000250613, FKBP5, C17orf100, ENSG00000228043, NCLN,
ARMC5, PTPN9, ENSG00000224238, ROCK1P1, ILF3, ENSG00000259424, CYRIB, RPS6KB2, ENSG00000226803, RNU2-37P, TM4SF4, FAM13B, SMPD3, NDC1, LARP4, BTF3, SGSM2, MAN2B1, UBR3, PPP1R8, TBCC, DNAJB6P1, ENSG00000136315, CCDC83, CCNT1,
EPSTI1, LINC01572, DTHD1, ENSG00000276784, PKNOX1, ACTN3, ATP6AP1-DT, RDH10, P2RY11, GTF2H2C, BLZF1, CEP95, ENSG00000202249, ENSG00000270500, KAT2B, KBTBD4, ENSG00000196605, ENSG00000259098, PCDHB8, MCM8-AS1, CATIP-AS1, ENSG00000273025, NUSAP1, RASGEF1C, NPEPPSP1,
GPR37, ERGIC1, DNAAF5, XPC, FARS2, DNAJC18, PAQR4, TMEM64, AC144450.1, CCL17, WWP2, RNU6-610P, POLR3A, ADRA2A, CCNC, ZSWIM5, GLCCI1, ALG3, BCL2L1, PAFAH2, ENSG00000236008, MROH3P, PTGER3, JMJD6, RNASEH2A,
ENSG00000213707, BLTP3B-DT, ENSG00000276576, RN7SL297P, SPACA6, STAG3L3, AL020996.1, EIF4E, BSG, HLA-C, NPY, ENSG00000267475, UBXN2B, LINC00881, NPEPPS, AKT3, PILRA, MIR4734, MXRA7, TANC1, SLC39A13-AS1, RGL3, AL392046.1, KIFBP, GCC2-AS1,
SAMD4A, CNGA1, NDUFA2, ZFP57, TCP11, CYFIP1, ABTB2, CPVL, TMEM229B, DGAT2L6, TNFAIP3, CYRIA, AC064807.3, R3HCC1, WDPCP, ZNF541, AC053503.5, ENSG00000273961, AC005306.1, FOXA3, DLL4, SLC33A2, POPDC3, ENSG00000219930, PISRT1,
RAVER1, LOC100129607, ENSG00000249494, NR1D2, CYP2T1P, COX6A1, AL121885.3, IDE, HDAC7, FILIP1L, ZFP28-DT, RNU6-1227P, ENSG00000273537, MTHFS, KANSL1, PCED1B, NDUFA8, NDUFS1, ZGLP1, CAD, COL6A1, SORBS1, AACS, ETV7, IDUA,
ENSG00000283299, RNU2-6P, UNC5B-AS1, LINC01128, STUB1, EIF4G3, RPRD2, TRAPPC10, RAB4B, UBA6-DT, PLCL1, TMEM120A, ENSG00000236278, IRF2, ALG6, ROBO1, TMOD3, ZNF521, EEFSEC, LOC100130357, PRKAB1, TMEM71, GATA2, IFITM10, ABHD4,
CCT6A, TXK, PRPSAP2, CYFIP2, LETM2, QPCT, RBM38, ENSG00000231711, WNK2, AP005120.1, MIR4706, ARHGAP44, ISY1, R3HDM4, TMSB4X, C2orf15, NACAP2, ENSG00000181741, TMEM169, ANXA11, ANKRD24, RHOB, TRAPPC13, AC135050.4, SSBP1,
ZNHIT2, PGGHG, ERCC5, KRT77, AC073655.1, PPFIA3, IWS1, ASAP1, ENTPD5, CYB561, HS1BP3, SIAH1, ADI1, FERMT1, LOC105376350, SRSF5, CHST1, NR1H3, SWAP70, LHX2, HEMGN, AL359317.1, ENSG00000258457, CCDC198, ENSG00000265897,
PMS2CL, POLR3B, ENSG00000267422, TOPBP1, HEY2-AS1, HCAR2, FAM181B, DRAM1, ERI2, LOC105370947, TBC1D8-AS1, TGIF2, ENSG00000270699, GPATCH2, FBH1, RAVER2, CDH15, DDX24, XKR9, ARFGEF3, RBBP8NL, SMIM31, ENSG00000267487, ENSG00000224441, GUSB,
PARP15, SH3PXD2A, ENSG00000229970, B3GNT6, LOC124905170, COX5BP2, STMN3, SUZ12, GINM1, HNMT, PDZD8, L1CAM, ST8SIA6, ENSG00000266312, PLA1A, CAMK2B, DNAJB14, CLDN6, POLM, KYAT1, ABCD2, LTC4S, CD163, CACYBP, ZNF8,
ERICH6-AS1, ULK4, AVPI1, POLR3G, RNF114, ARL8A, PANX3, ZNF746, ZZZ3, PALLD, SLC7A8, ZBED5-AS1, ENSG00000152926, ENSG00000211678, DYNC2I1, ABHD16A, ENSG00000225813, ENSG00000258658, APOOL, RNF41, C3, COPS4, SGPP1, NBDY, CHST15,
EIF3M, GPRC5A, ENSG00000188185, LOC105371430, AC108488.1, PXN, ZNF425, ZNF652, SMG7-AS1, CLK2, PAM16, UBTD1, TBC1D10B, DNAH7, TEX41, SNAP91, TRNT1, NRIP1, ITGA2, ENSG00000250999, ENSG00000257252, GRIN1, KCNK17, PARGP1, AL512625.2,
MAT2B, UBE2D2, PROSER2, CYP4F32P, CXCL12, BRD3OS, CALM3, CCNI, POLD1, AC026191.1, ENSG00000253320, ENSG00000270427, RPL36, CFAP58-DT, MCM5, DHX16, INHBE, ADGRF3, NPAT, AC010333.1, SAT1, DCTN6-DT, CENPF, ENSG00000272933, ENSG00000261067,
GOLGA2, IKZF5, AARS2, LSM2P1, LINC00861, UBALD1, ZNF784, RPL19P14, FAM50A, SNIP1, AAMDC, ARFGEF1, GART, SESN1, ENSG00000273345, HOXA9, ENSG00000261832, AL645608.2, PDCL2P2, ENSG00000259088, EIF4E3, TG, MIB2, AC027237.4, DUX4L26,
MMUT, CNNM4, IL6R, MRFAP1L1, SON, AL357054.4, AL049780.2, LINC00933, ENSG00000253912, SNRPD3, LRATD1, TMEM60, TSFM, LRRC8C, RNU6-16P, NOL11, NLRP4, ZNF512, CD74, SLC25A22, SUPV3L1, RIIAD1, SYT3, AC008608.2, ARL5B,
ENSG00000271698, LINC01960, CBLB, DYRK1B, HSD11B1L, ACAN, PSMC3, SRP72, ENSG00000239332, ADGRG1, KLHL5, ITGB1-DT, ENSG00000189089, H2BC16P, PTPRZ1, EIF2B3, ENSG00000272172, LMNB2, NFIL3, TOB1, MIR2113HG, THTPA, AIRIM, STK3, ENSG00000257465,
ZNF446, TUFT1, WDR70, AC090948.1, AC018926.2, GSG1, S100A13, EXT1, APC, FLYWCH2, AGO2, AL390726.2, DIABLO, LPGAT1-AS1, PEBP4, ELMOD1, CCDC183, LOC101926956, MPDU1-AS1, HERC5, PLA2G15, FAM27C, PDE4D, ENSG00000231856, ENSG00000223457,
COL6A4P1, ENSG00000255968, DCDC1, CRACD, PAK4, KLF2, CDK5, ENSG00000246560, DACT3-AS1, NCOA3, PRKG1-AS1, AASDHPPT, CEP19, MPZL1, PRELID1, CDK7, KMT2D, PURG, ENSG00000280426, AC011498.6, KPTN, FLI1, KRTAP5-8, AL645939.4, ENSG00000169084,
LINC03015, ARRDC4, HSD17B14, LYPD5, PRCP, C1orf50, MIR6089, CASC9, MBOAT7, NUDCD3, ENSG00000277072, ENSG00000238123, AL049597.2, YAE1-DT, GSTO1, STON2, MLXIP, RIMOC1, GOLGA8M, ADH5, MAPK13, MIER2, MYCNUT, PFN1, PRAMENP,
LOC124904137, DDX10, ENSG00000259084, TPBG, ENSG00000236617, DEDD2, FBXW9, CLUH, CDK18, AC125603.1, ENSG00000274154, ENSG00000280890, RAP2B, GPR82, NCBP2, FOXE1, FAM131C, DDX60, CYP51A1-AS1, LAMP2, TIMM8B, HDAC4-AS1, C19orf38, VLDLR, LINC01547,
CAPN10, NSMF, NUP155, AC016831.6, MLF1, TMED9, ADAP1, PCDHGA9, AC051619.6, NCKAP5L, ENSG00000272269, FKBP3, CHPT1, MAN1A1, ARID3B, AC019254.1, ENSG00000237234, RHBDD2, ENSG00000256100, MRPL54, AZGP1, PRXL2A, DMC1, PSMD14, RAMP1,
ENSG00000226912, RRP7A, PNRC1, FSTL3, ENSG00000229609, NAA38, ENSG00000245330, ZRANB2, ENO3, AL049874.3, FNDC11, ENSG00000258465, SNAPIN, CD63-AS1, CORO7, NDUFV3, TUBB3, SOX6, ENSG00000253582, RBM27, ENSG00000256950, ENSG00000119812, ENSG00000280671, C1orf35, AL356481.2,
ACADS, AL691482.3, ANKRD20A3P, LRRC36, ALDH16A1, SLC35B1, AL137009.1, EFCAB10, PPP1R3B, EPRS1, ENSG00000197536, BLTP3B, AKNA, DCTN1, ARRDC1-AS1, PDHB, ENSG00000271538, ENSG00000267737, ENSG00000226853, TMEM185B, PQBP1, RIPK2, THAP2, AMN1-AS1, DPY30,
NR3C1, FKBP1A, MICOS13, RN7SL284P, KCNK9, ENSG00000182057, CHLSN, ENSG00000280277, LINC01929, ANAPC4, GZMB, GIMAP1, PRKACA, TZMP1, KRTAP1-4, ANKRD23, CYP4F8, AC010913.1, DNAI3, ENSG00000237691, PC, RBM42, SRRM2, MIR4259, AC091045.1,
RPS7P1, MCM9, ENSG00000282718, VPS25, DOLK, AL139193.1, PPP1R14B, ENSG00000252425, MIR4787, INTS11, TNIP2, DRC12, ENSG00000270919, WDR24, BCRP7, LOC100421173, ENSG00000269054, GPATCH4, MIR4638, DSE, MX2, GOLGA4-AS1, ENO1P3, SCLY, PAQR9,
TGFA, ATG4A, AC069148.1, ASS1P3, RGMB-AS1, WT1, SLC16A5, ENSG00000124224, ACOX3, GRB10, NFATC1, PLAGL2, CRYM, RASSF1-AS1, LCP1, ENSG00000275630, TBC1D9, SMIM12, LOC100419318, TLR1, LEMD1, ARHGAP29-AS1, COPS5, ATAD3C, MCC,
ADAM17, ARRDC3, H3P42, SEC14L1, DBIL5P, NBPF15, AL157944.1, RPL26L1-AS1, FSCN2, DEF8, ATN1, TRIM25, CIB3, INTS1, RNF7, GVQW3, LZTR1, TMEM107, PAQR7, CCT6P3, PRDM1, DYNC1LI2-DT, AL355336.1, LOC105378242, SELENOP,
RPL4, ENSG00000250848, SFT2D3, LRPPRC, AC068580.1, GNG2, PIK3CD-AS1, LDHA, PCDHB3, HIBADH, AL353771.1, SOX12, DCUN1D4, ENSG00000280032, AL356277.2, ZNF445, LOXL2-AS1, CDK5R2, RPS16P2, ENSG00000238018, UBA52, PPIAP76, RN7SL663P, YPEL1, ENSG00000273129,
TIMM29, CST7, ENSG00000228543, CHMP4C, FYRD1, LFNG, ENSG00000240163, ECEL1, ARPC2, FLII, ZNF407-AS1, VAV3, TRAJ60, SHPRH, NUDCD2, ABHD3, NKAPP1, PIAS4, ENSG00000250933, UCHL3, AC127459.1, PODXL, TAF8, AC091180.3, IQSEC3,
GPR143, DEPDC1B, CAP1P2, KCNG1, LY75, FHIP1B, RF02164, CGN, ANKRD18FP, HMGB3P27, ZNF225-AS1, INMT, ZNF410, CASTOR2, AC093424.1, TRIM72, CCDC90B, SOD1, LSM2, PPP1R3E, MITD1, LOC117779438, TCEA2, ENSG00000280717, ERICH6,
C1orf210, SLC26A5, AC092067.1, RPRML, ENSG00000229228, ANKRD44, ENSG00000224157, POLR2C, MAPKAPK3, IL10, ENSG00000232422, IGLV1-51, ARHGAP9, TGFA-IT1, ALG5, ZNF623, MIS12, PGBD4, NEAT1, SRP9, GALNT12, MDM4, AL121672.3, DYNLT2B, SF3A1,
MAP2K5-DT, ATG16L2, LINC02126, ENSG00000218682, GRAMD4P7, TBC1D9B, ZDHHC13, PRKN, AK7, EPC2, FAM111A, AP003419.2, ENSG00000253603, FNDC3B, COG8, BZW2, TNFRSF11B, MAGED2, FAM47E-STBD1, IKZF2, WWC2, TRAPPC2B, AC079226.2, ENSG00000267239, IBTK,
ERICH1, FTLP18, FARSA, ACP5, RGS2, ENSG00000186493, FCGR2A, SSX5, LGR4, CHRM3, SSNA1, VWA3B, ENSG00000263884, GALNT4, CYS1, CDK3, ACCS, OR1F2P, LINC01089, PRELID2, SCNN1A, HES5, PIGBOS1, SRPK3, LOC124904701,
ENSG00000226905, LYRM7, ENSG00000279716, ENSG00000270344, IL2RG, LINC02843, ANKRD12, RAD51C, SLC39A8, APBB3, CHST2, AL445685.1, SIGLEC15, C1orf21-DT, AC027031.2, GUSBP2, CEPT1, INSR, ENSG00000271727, ATP8B2, ENSG00000281126, FSIP1, SYNJ2BP-COX16, ENSG00000271385, KCTD6,
COX8A, KCNJ3, ENSG00000232554, C17orf67, MAP1A, ALG10, CCNI2, SHLD2, SEPTIN11, TIGD6, RNU6-1160P, GPRC5D-AS1, MIR4453HG, CDC20-DT, DDB2, AC025165.4, LINC01679, CKAP2, LRCH4, FOXJ3, COL22A1, NEUROD4, EVL, PPP1R16B, CASP2,
MAPDA, LINC01726, MEST, DCAF8-DT, NQO2, USP36, AC011450.1, FNBP4, RNF122, ENSG00000258924, USP7, PPP1R13B, IGHD3-9, LINC00523, POLN, CUL9, TMEM123-DT, DDIT3, PTGFRN, PRSS22, SLC24A4, ENSG00000247324, CACNA1A, JMJD1C, PBK,
XYLB, SIDT2, TMEM45A, TCN1, FOLH1, AC013248.1, C16orf54, CRELD2, TMEM120B, AL161785.3, TRAF1, GLYCTK, EIF3J-DT, PANK2, ENSG00000218073, ACSF3, SPRED1, SNHG1, SNX14, ENSG00000283000, DLAT, METTL27, ENSG00000133961, AC005256.1, ENSG00000231840,
SPTAN1, AL807740.1, MIR378A, AC009097.2, P4HA2, ENSG00000249495, EXOSC5, GGT7, TLR9, MIR4422HG, FBXL8, CAPN1, SLC52A2, NR2F1, AC068418.1, NOLC1, TRIM16, DERL3, MED9, AC015802.5, ENSG00000255568, KNTC1, ZMYM1, TRIP6, SYT1,
SLC24A1, AMOT, TMPO, ARPC5, PYGO2, ENSG00000271443, LINC00857, EXTL2, ENSG00000233403, ENSG00000163602, ENSG00000267583, SLC5A4-AS1, METTL21A, MTCH1, OSBPL10-AS1, RPLP1, RN7SL371P, ERBIN, MIR638, ATXN2, HSD11B1, ENSG00000232098, SSB, ZNF76, ENSG00000263505,
ITGB8, TXNDC16, INF2, ENSG00000236894, IL1B, S100A12, AC020765.2, REEP2, GALNT10, DNTTIP2, RNU5E-6P, PRPF3, CIP2A, RAB40C, TLCD4-RWDD3, CLEC4G, CCDC110, SBNO1, ENSG00000283189, AC121338.1, RALGDS, AC246785.3, C5orf34, RPS24, AC058791.1,
CHGA, LMOD1, MTCO3P2, PHLDB3, MIR7973-1, ENSG00000255518, HSPE1-MOB4, HCK, FAM149A, SMG1, ENSG00000279599, AOC1, TRIM41, CHI3L2, AP5B1, MGST3, AC100791.3, NCF4, ISOC2, CCT6B, LOC124902280, SFT2D2, ZDHHC21, SPART-AS1, FAM168B,
BMF, STRA6, LGALS8-AS1, TMC6, FO704657.1, FAF2, FAM107B, MIR6165, AL355803.1, ORC4, CCDC175, BAK1, FAM227B, ELF3, GET4, HSPH1, AL355497.2, CHAF1A, C1QL4, HIKESHI, HNRNPL, AC051618.1, GATAD2A, ENSG00000179141, CAMK2D,
TP53INP1, GPR6, CYB561D1, AC034102.6, TPTE2-AS1, NSL1, NAP1L4, H2BC5, ANAPC11, GDI1, ENSG00000273249, LRRN1, SLC4A7, APOC2, UBE2J1, ENSG00000227706, GAS1RR, BLTP3A, MSTO1, C22orf46P, HIVEP1, DCK, NUP54, LAMTOR4, TFDP2,
SEC14L2, LINC00471, XIRP2, FTH1, ENSG00000157306, ENSG00000166272, H4C5, RANBP1, ITPK1, NUDT17, ZNF33A, MELTF-AS1, NRAL, PWP2, INCENP, MVB12A, ZP1, TRPV2, AC090360.1, PMEPA1, AC004943.3, CTNNAL1, DENND5A, ENSG00000234177, MIR759

Factor: RUNX2 (RUNX family transcription factor 2)
